Organism: Homo sapiens
Source: miEAA, miRWalk Organs mature

microRNAs (2):
hsa-miR-15a-5p, hsa-miR-16-5p

microRNA set: Erythroid Precursor Cells
